Organism: Homo sapiens
Source: miEAA, miRTarBase mature

microRNAs (24):
- hsa-miR-605-3p
- hsa-miR-31-5p
- hsa-miR-3681-3p
- hsa-miR-4311
- hsa-miR-216a-3p
- hsa-miR-299-3p
- hsa-miR-197-5p
- hsa-miR-1261
- hsa-miR-6748-5p
- hsa-miR-570-3p
- hsa-miR-27b-3p
- hsa-miR-3976
- hsa-miR-128-3p
- hsa-miR-6759-5p
- hsa-miR-3123
- hsa-miR-3925-5p
- hsa-miR-1229-5p
- hsa-miR-27a-3p
- hsa-miR-6770-5p
- hsa-miR-4451
- hsa-miR-5191
- hsa-miR-3132
- hsa-miR-6793-5p
- hsa-miR-513a-5p

microRNA set: VPS26B
